Organism: Homo sapiens
Source: Harmonizome dataset ENCODE Transcription Factor Binding Site Profiles (part 2 of 2)
Set type: transcription factor binding site profile
Association: gene-transcription factor binding site profile associations by binding of transcription factor near transcription start site of gene in cell line
Measurement: transcription factor DNA-binding by ChIP-seq

Genes, continued:
MOAP1, MOB3A, MOB4, MOCOS, MOCS3, MOGAT3, MON2, MORC2, MORC3, MORF4L1, MPC1, MPG, MPHOSPH10, MPLKIP, MPND, MPST, MPV17, MPV17L, MRM1, MRM2, MRM3, MROH1, MROH6, MROH8, MRPL1,
MRPL12, MRPL16, MRPL18, MRPL2, MRPL23-AS1, MRPL24, MRPL28, MRPL3, MRPL30, MRPL36, MRPL38, MRPL39, MRPL4, MRPL40, MRPL44, MRPL45, MRPL45P2, MRPL46, MRPL48, MRPL49, MRPL50, MRPL53, MRPL55, MRPS11, MRPS16,
MRPS18C, MRPS2, MRPS23, MRPS24, MRPS26, MRPS27, MRPS28, MRPS31, MRPS34, MRPS35, MRPS7, MRTFA, MSANTD2, MSANTD3, MSANTD4, MSH6, MSI2, MSL2, MST1, MST1L, MST1P2, MSTO1, MSTO2P, MSX1, MT1E,
MT2A, MTCH1, MTERF3, MTERF4, MTF2, MTFP1, MTG1, MTG2, MTHFD1L, MTHFD2L, MTHFR, MTIF2, MTMR10, MTMR12, MTMR14, MTMR4, MTMR6, MTMR9LP, MTNAP1, MTR, MTRES1, MTRF1L, MTRFR, MTRNR2L1, MTRNR2L10,
MTRNR2L2, MTRNR2L3, MTRNR2L4, MTRNR2L6, MTRNR2L8, MTTP, MTUS1, MTX2, MUC20, MUS81, MUTYH, MVB12A, MXD1, MXRA7, MXRA8, MYADM, MYBL1, MYC, MYCBP2, MYDGF, MYH10, MYH16, MYL12A, MYL12B, MYL6,
MYL6B, MYNN, MYO18A, MYO19, MYO1B, MYO7A, MYO9A, MYO9B, MYORG, MYRF-AS1, MYSM1, MZT2A, MZT2B, N4BP1, N4BP2, N4BP2L1, NAA16, NAA20, NAA40, NAA80, NAALAD2, NABP1, NADK2, NAF1, NAGLU,
NAGPA, NAIF1, NANP, NAPA, NAPB, NARF, NARS1, NARS2, NAT10, NAT14, NAT8, NBEAL1, NBEAL2, NBPF1, NBPF10, NBPF11, NBPF15, NBPF3, NBPF7P, NBPF9, NBR1, NCAPG2, NCBP1, NCBP2, NCBP3,
NCOA3, NCOA4, NCOA5, NCOA7, NDE1, NDEL1, NDRG1, NDRG2, NDST2, NDUFA1, NDUFA10, NDUFA11, NDUFA13, NDUFA2, NDUFA6, NDUFA7, NDUFAB1, NDUFAF1, NDUFAF3, NDUFAF5, NDUFB1, NDUFB10, NDUFB7, NDUFB9, NDUFC2,
NDUFC2-KCTD14, NDUFS1, NDUFS3, NDUFS6, NDUFS7, NDUFV2, NDUFV3, NEAT1, NEBL, NECAB3, NECAP1, NECTIN3, NECTIN3-AS1, NEDD1, NEDD8, NEDD8-MDP1, NEK1, NEK2, NEK7, NEK9, NELFB, NELFCD, NEMF, NEMP2, NEU1,
NEURL2, NEURL4, NF1, NF2, NFAT5, NFATC2, NFATC3, NFATC4, NFE2L1, NFE2L2, NFIL3, NFKBIA, NFS1, NFX1, NFYA, NFYB, NFYC, NGRN, NIBAN2, NID1, NIF3L1, NIFK, NINJ1, NINL, NIP7,
NIPBL, NKAP, NKD1, NKIRAS2, NLE1, NLRC4, NMD3, NME1, NME1-NME2, NME3, NME6, NMNAT1, NOC3L, NOC4L, NOCT, NOL11, NOL12, NOL8, NOLC1, NOM1, NOMO1, NOMO2, NOMO3, NOP14-AS1, NOP2,
NOP56, NOP58, NOP9, NOS3, NOSIP, NOTCH2, NOTCH2NLA, NOTO, NOTUM, NOXA1, NPAS4, NPB, NPC1, NPEPPS, NPHP4, NPIPB3, NPLOC4, NPRL3, NQO2, NR0B2, NR1D1, NR1D2, NR1H4, NR1I3, NR2F1,
NR6A1, NRAS, NRBF2, NRBP1, NRDC, NRSN2, NSF, NSFL1C, NSL1, NSMCE1, NSMCE2, NSMF, NSUN2, NSUN5, NSUN5P1, NSUN5P2, NT5C, NTN4, NUAK1, NUBP2, NUCKS1, NUCLEOLIN, NUDCD1, NUDT1, NUDT15,
NUDT16L1, NUDT18, NUDT4, NUDT4B, NUF2, NUMA1, NUMB, NUP133, NUP153, NUP214, NUP62, NUP98, NUS1, NUTF2, NUTM2A, NUTM2D, NUTM2F, NUTM2G, NXF1, OARD1, OAT, OBSL1, OCIAD1, OCIAD2, OCSTAMP,
ODAPH, ODC1, ODF2, OGA, OGFOD2, OGFOD3, OLA1, OLMALINC, OPN1SW, OPN3, OR1E1, OR3A1, OR3A2, OR3A3, OR4F16, OR4F21, OR4F29, OR4F3, OR5T1, OR7E91P, ORM1, ORM2, ORMDL1, ORMDL3, OSBPL11,
OSBPL6, OSBPL8, OSER1, OSGEP, OSGEPL1, OSGIN1, OSGIN2, OSMR, OST4, OTOAP1, OTUD7B, OTULIN, P2RY11, P4HA1, P4HB, PA2G4, PA2G4P4, PAAF1, PABPC1, PABPN1, PACRG, PACSIN2, PAEP, PAF1, PAFAH1B2,
PAFAH1B3, PAFAH2, PAH, PAICS, PAIP2, PAK1, PAK1IP1, PALB2, PALD1, PAM16, PANK1, PANK3, PAOX, PAPLN, PARD6B, PARG, PARK7, PARP1, PARP2, PARP4, PARP8, PARS2, PATZ1, PAXIP1, PBDC1,
PBRM1, PC, PCBP1, PCBP1-AS1, PCBP2, PCCA, PCDH9, PCED1A, PCF11, PCGF2, PCGF5, PCID2, PCIF1, PCK1, PCK2, PCM1, PCMT1, PCMTD1, PCMTD2, PCNA, PCNA-AS1, PCNP, PCNX3, PCYT1A, PDAP1,
PDCD2, PDCD5, PDCD6, PDE12, PDE4A, PDE7A, PDE8A, PDF, PDHX, PDIA3, PDIA5, PDK1, PDPK1, PDPR, PDS5A, PDSS2, PDXDC1, PDXDC2P-NPIPB14P, PEBP1, PECR, PEDS1, PEDS1-UBE2V1, PEG3, PELP1, PER2,
PERP, PEX12, PEX13, PEX3, PEX39, PFAS, PFDN4, PFKFB1, PFKFB4, PFN1, PGAM4, PGAP2, PGBD1, PGC, PGD, PGK1, PGPEP1, PGRMC2, PGS1, PHAF1, PHAX, PHETA1, PHF1, PHF10, PHF12,
PHF19, PHF21A, PHF23, PHF5A, PHF8, PHKG2, PHLDA1, PHLDA2, PHLDA3, PHPT1, PHRF1, PHTF1, PHYH, PI4KA, PI4KAP2, PIERCE1, PIGM, PIGS, PIGT, PIGW, PIGY, PIK3IP1, PIK3R1, PIK3R3, PIKFYVE,
PILRB, PIM1, PIM3, PINX1, PIP4K2B, PIP5K1A, PIP5K1C, PITPNA, PITPNC1, PITRM1, PIWIL2, PJVK, PKD1, PKD1P1, PKIG, PKM, PKMYT1, PKN1, PKN2, PKNOX1, PKP3, PKP4, PLA2G10, PLA2G12A, PLA2G2E,
PLAA, PLAGL2, PLAUR, PLCE1, PLCG1, PLCXD1, PLD1, PLD3, PLEKHA3, PLEKHA7, PLEKHA8, PLEKHB2, PLEKHG2, PLEKHG6, PLEKHH3, PLEKHJ1, PLEKHM1P1, PLEKHM3, PLEKHO1, PLG, PLGLA, PLGLB1, PLGLB2, PLGRKT, PLIN2,
PLIN3, PLK2, PLK3, PLOD2, PLOD3, PLPP1, PLS1, PLSCR1, PLXNA3, PLXNB1, PMM2, PMPCA, PMS1, PMS2, PMS2P1, PMS2P2, PMS2P4, PMS2P5, PMVK, PNISR, PNKP, PNMT, PNN, PNPLA2, PNPLA3,
PNPLA4, PNPLA8, PNRC1, PNRC2, POFUT1, POFUT3, POGLUT3, POLD1, POLD3, POLD4, POLDIP2, POLDIP3, POLE4, POLG, POLG2, POLL, POLR1A, POLR1B, POLR1C, POLR1D, POLR1G, POLR1H, POLR2A, POLR2C, POLR2E,
POLR2G, POLR2H, POLR2I, POLR2J, POLR2J2, POLR2J3, POLR2J4, POLR2K, POLR2L, POLR3C, POLR3D, POLR3E, POLR3G, POM121, POM121C, POMZP3, POP4, POR, POTEF, POTEG, POTEH, PPAT, PPFIA3, PPFIBP1, PPIA,
PPIAL4A, PPIAL4C, PPIAL4D, PPIAL4E, PPIAL4F, PPIAL4G, PPIB, PPID, PPIG, PPIH, PPIL2, PPIL3, PPIL4, PPIP5K1, PPM1D, PPP1CB, PPP1CC, PPP1R12C, PPP1R13L, PPP1R14B, PPP1R15A, PPP1R15B, PPP1R2, PPP1R27, PPP1R35,
PPP1R3C, PPP1R3E, PPP2CA, PPP2CB, PPP2R2A, PPP2R5A, PPP2R5B, PPP3R1, PPP4C, PPP4R1L, PPP4R2, PPP4R3A, PPP6R1, PPRC1, PQBP1, PRADC1, PRAG1, PRAMEF15, PRAMEF9, PRAP1, PRC1, PRDM10, PRDM10-DT, PRDM15, PRDX1,
PRDX2, PRDX5, PRECSIT, PREPL, PRH1-PRR4, PRICKLE4, PRIMPOL, PRKAB2, PRKACA, PRKAG1, PRKCE, PRKCI, PRKDC, PRKN, PRKRA, PRKRIP1, PRM1, PRMT1, PRMT5, PRMT7, PRMT9, PRNP, PRORSD1P, PRP4K, PRPF3,
PRPF40A, PRPSAP1, PRR14L, PRR19, PRR20A, PRR20B, PRR20C, PRR20D, PRR20E, PRR7, PRRG2, PRRT1, PRSS36, PRSS42P, PRXL2A, PSAP, PSAPL1, PSAT1, PSEN1, PSG10P, PSG2, PSG3, PSG5, PSG6, PSG7,
PSG8, PSG9, PSIP1, PSMA5, PSMA6, PSMA7, PSMB1, PSMB10, PSMB2, PSMB3, PSMB7, PSMC1, PSMC3IP, PSMD12, PSMD14, PSMD2, PSMD3, PSMD6, PSMD7, PSMD9, PSME1, PSME2, PSME4, PSPH, PSTK,
PTAFR, PTBP1, PTCD1, PTCD2, PTCD3, PTDSS1, PTDSS2, PTEN, PTGES2, PTGR1, PTK7, PTMA, PTOV1, PTP4A1, PTP4A2, PTPN11, PTPN12, PTPN14, PTPN18, PTPN21, PTPN4, PTPRH, PTPRK, PTPRS, PTPRU,
PTRH1, PTRHD1, PUF60, PUM1, PUM3, PURA, PURB, PUS10, PVRIG, PWP2, PXDC1, PXT1, PYCR1, PYCR2, PYGO2, QDPR, QKI, QTRT1, R3HCC1, R3HCC1L, R3HDM1, RAB10, RAB11A, RAB11B, RAB11FIP3,
RAB13, RAB17, RAB1A, RAB21, RAB22A, RAB28, RAB2B, RAB30, RAB32, RAB33B, RAB34, RAB39B, RAB42, RAB5C, RAB6A, RAB8A, RABEPK, RABGEF1, RABL2A, RABL2B, RABL6, RAC1, RAD17, RAD18, RAD23A,
RAD50, RAD52, RAD9A, RALA, RALY, RAN, RANBP1, RANBP2, RAP1GDS1, RAP2A, RAP2B, RAPGEF1, RAPGEF3, RAPGEF5, RAPH1, RARB, RASA4, RASA4CP, RASD1, RASSF10, RASSF3, RAVER1, RB1, RBAK, RBAK-RBAKDN,
RBBP5, RBBP6, RBFA, RBM12, RBM15, RBM15B, RBM25, RBM27, RBM28, RBM34, RBM39, RBM4B, RBM7, RBM8A, RBMS1, RBMXL1, RBP4, RBP5, RBPJ, RBPMS, RBSN, RCE1, RCOR1, RCOR2, RCOR3,
RDH12, RDH14, RECQL, RECQL4, REEP6, REL, RELA, RELB, RELL2, REPIN1, RERE, RETREG2, RETREG3, RETSAT, REV3L, REX1BD, REXO1L1P, REXO1L2P, REXO2, RFC2, RFESD, RFX1, RFX3, RFXANK, RGL2,
RGPD1, RGPD2, RGPD5, RGPD6, RGPD8, RGS5, RHBDD3, RHBDF1, RHBDF2, RHEB, RHEX, RHNO1, RHOB, RHOC, RHOF, RHOT2, RHOU, RIC8A, RIC8B, RIMBP3, RIMBP3B, RIMBP3C, RIMOC1, RIN1, RIN2,
RING1, RINT1, RIOK1, RIOX1, RIPK4, RIT1, RITA1, RLF, RLIG1, RMC1, RMDN3, RMI1, RMND1, RMND5A, RMND5B, RNASE4, RNASEH1, RNASEH2C, RNASEK, RNASEK-C17orf49, RNASET2, RNF103, RNF103-CHMP3, RNF11, RNF113A,
RNF114, RNF115, RNF123, RNF125, RNF138P1, RNF139, RNF146, RNF149, RNF166, RNF187, RNF19A, RNF19B, RNF213, RNF31, RNF34, RNF38, RNF43, RNF44, RNF7, RNMT, RNPS1, RNU11, RNU12, RNU4ATAC, RNU6ATAC,
RO60, ROCK1P1, ROCK2, ROMO1, RPA1, RPAP3, RPH3AL, RPL11, RPL12, RPL13, RPL13A, RPL13AP5, RPL18, RPL19, RPL21, RPL21P28, RPL22, RPL23, RPL23A, RPL23AP53, RPL23AP7, RPL23AP82, RPL24, RPL26, RPL27,
RPL27A, RPL29, RPL3, RPL30, RPL31, RPL32, RPL35, RPL36, RPL36AL, RPL37, RPL38, RPL41, RPL5, RPL7L1, RPL8, RPLP0, RPLP1, RPLP2, RPN1, RPN2, RPP14, RPPH1, RPRD1A, RPS10, RPS10-NUDT3,
RPS11, RPS12, RPS14, RPS15, RPS15A, RPS17, RPS19, RPS2, RPS20, RPS26, RPS27, RPS27A, RPS28, RPS29, RPS3, RPS3A, RPS5, RPS6, RPS6KA1, RPS6KL1, RPS7, RPS9, RPTOR, RPUSD4, RRAGC,
RRAS, RRBP1, RRM2B, RRN3, RRN3P1, RRN3P2, RRN3P3, RRP1, RRP12, RRP15, RRP8, RSAD1, RSBN1L, RSPH10B, RSPH10B2, RSPH3, RTBDN, RTF2, RTKN, RTKN2, RTL8C, RTN4, RTTN, RUMY1, RUMY2,
RUMY4, RUSC2, RUSF1, RWDD1, S100A1, S100A2, S100A3, S100P, S100PBP, SAA4, SACK1G, SACK1H, SACM1L, SAE1, SAMD10, SAMD4A, SAMM50, SAP130, SAR1A, SARAF, SARDH, SARM1, SASH1, SAT1, SAT2,
SAXO2, SBDS, SBDSP1, SBK3, SCAF1, SCAF11, SCAF8, SCAMP1, SCAMP3, SCAND1, SCAND3, SCAP, SCARNA16, SCARNA2, SCARNA27, SCD, SCFD1, SCG2, SCLY, SCN1B, SCN9A, SCO2, SCOC, SCRIB, SCRT1,
SCRT2, SCYL2, SCYL3, SDE2, SDF2, SDHAP1, SDHAP2, SDHAP3, SDR39U1, SDSL, SEC11A, SEC13, SEC14L1, SEC14L4, SEC16B, SEC22B, SEC23A, SEC24C, SEC31A, SEC61A1, SEC61G, SECISBP2, SECISBP2L, SELENOI, SELENOP,
SELENOV, SELENOW, SEMA4C, SEMA4G, SEPHS2, SEPTIN10, SEPTIN11, SEPTIN14P20, SEPTIN2, SEPTIN7P2, SEPTIN7P9, SEPTIN9, SERBP1, SERF1A, SERF1B, SERF2-C15ORF63, SERHL2, SERINC4, SERP1, SERPINA1, SERPINA10, SERPINA11, SERPINA3, SERPINA6, SERPINB1,
SERPINB8, SERPINB9, SERPIND1, SERPINE1, SERPINF1, SERPINF2, SERPINH1, SERTAD1, SERTAD2, SERTAD3, SETD1A, SETD1B, SETD3, SETD5, SETDB1, SETX, SEZ6L2, SF1, SF3A2, SF3B2, SFN, SFPQ, SFR1, SFRP4, SFT2D2,
SFT2D3, SFXN5, SGK2, SGMS1, SGMS2, SGSM2, SGSM3, SH2B1, SH2D5, SH3GL1, SH3GL1P1, SH3GL1P2, SH3PXD2A, SHC1, SHC2, SHC3, SHF, SHLD2, SHLD2P1, SHLD2P3, SHPK, SHPRH, SHROOM1, SHTN1, SIAH2,
SIDT2, SIGLEC17P, SIGMAR1, SIK1, SIRAL1, SIRT5, SIT1, SIVA1, SIX4, SIX5, SKA1, SKAP2, SKIDA1, SKIL, SKP2, SLAIN2, SLBP, SLC11A2, SLC12A4, SLC13A5, SLC16A1, SLC16A3, SLC16A5, SLC17A2, SLC17A9,
SLC19A2, SLC1A5, SLC20A1, SLC20A2, SLC22A10, SLC22A23, SLC22A4, SLC25A10, SLC25A13, SLC25A15, SLC25A16, SLC25A18, SLC25A19, SLC25A25, SLC25A28, SLC25A33, SLC25A36, SLC25A39, SLC25A4, SLC25A42, SLC25A44, SLC25A45, SLC25A51, SLC25A6, SLC26A1,
SLC26A9, SLC28A1, SLC29A4, SLC2A4RG, SLC2A8, SLC30A1, SLC30A7, SLC30A9, SLC33A2, SLC35B1, SLC35D2, SLC35E1, SLC35E2A, SLC35E2B, SLC35F5, SLC36A4, SLC37A3, SLC38A2, SLC38A3, SLC38A6, SLC39A11, SLC39A13, SLC39A14, SLC39A4, SLC39A6,
SLC44A1, SLC45A3, SLC45A4, SLC49A3, SLC49A4, SLC50A1, SLC51A, SLC5A11, SLC5A6, SLC66A1, SLC66A2, SLC67A1-AS, SLC6A8, SLC6A9, SLC71A2, SLC71A3P, SLC7A1, SLC7A2, SLC7A5, SLC7A5P1, SLC7A5P2, SLC7A6, SLC7A6OS, SLC9A1, SLC9A3-OT1,
SLC9A8, SLC9B1, SLC9B2, SLFN12, SLMAP, SLTM, SLX1A, SLX1A-SULT1A3, SLX1B, SLX1B-SULT1A4, SLX4IP, SLX9, SMA4, SMAD3, SMAD4, SMAD5, SMARCA1, SMARCA2, SMARCAL1, SMARCC1, SMARCD2, SMC3, SMC5, SMCHD1, SMCO4,
SMG1, SMG5, SMG8, SMG9, SMIM12, SMIM14, SMIM24, SMN1, SMN2, SMNDC1, SMOX, SMPD4, SMYD4, SNAP29, SNAPC4, SNAPC5, SNAR-A1, SNAR-A10, SNAR-A11, SNAR-A12, SNAR-A13, SNAR-A14, SNAR-A2, SNAR-A3, SNAR-A4,
SNAR-A5, SNAR-A6, SNAR-A7, SNAR-A8, SNAR-A9, SNAR-B1, SNAR-B2, SNAR-C1, SNAR-C2, SNAR-C3, SNAR-C4, SNAR-C5, SNAR-D, SNAR-G1, SNAR-G2, SND1, SNF8, SNHG11, SNHG20, SNHG29, SNHG32, SNHG5, SNHG7, SNHG8, SNHG9,
SNORA10, SNORA13, SNORA17A, SNORA17B, SNORA21, SNORA24, SNORA25, SNORA26, SNORA32, SNORA3A, SNORA50C, SNORA52, SNORA57, SNORA64, SNORA67, SNORA70, SNORA71D, SNORA71E, SNORA78, SNORA7A, SNORA80B, SNORA84, SNORD101, SNORD104, SNORD110,
SNORD12B, SNORD12C, SNORD139, SNORD15A, SNORD1C, SNORD2, SNORD22, SNORD31, SNORD35B, SNORD42B, SNORD43, SNORD44, SNORD45B, SNORD47, SNORD48, SNORD49A, SNORD49B, SNORD50A, SNORD50B, SNORD54, SNORD57, SNORD58C, SNORD68, SNORD74, SNORD75,
SNORD76, SNORD77, SNORD81, SNORD83A, SNPH, SNRNP200, SNRNP27, SNRPB, SNRPC, SNRPD1, SNRPD3, SNTB1, SNTB2, SNU13, SNUPN, SNX1, SNX11, SNX14, SNX17, SNX24, SNX25, SNX29P1, SNX30, SNX5, SNX6,
SOCS1, SOCS3, SOCS5, SOD2, SORBS3, SOS1, SOWAHC, SOX12, SP140L, SP3, SP5, SP8, SPACA5, SPACDR, SPAG16, SPAG4, SPAG7, SPAG9, SPARC, SPAST, SPATA12, SPATA2, SPATA24, SPATA2L, SPATC1L,
SPCS1, SPDYE1, SPDYE2, SPDYE2B, SPDYE5, SPDYE6, SPDYE8, SPG7, SPHK1, SPHK2, SPINT1, SPMIP3, SPNS1, SPOP, SPOPL, SPPL2A, SPRED1, SPRED2, SPRY1, SPRY4, SPRYD4, SPSB2, SPSB3, SPTBN2, SPTBN5,
SPTSSA, SQSTM1, SRBD1, SRCAP, SRD5A1, SRD5A3, SREBF1, SREBF2, SREK1, SREK1IP1, SRF, SRGAP2B, SRI, SRP9, SRPK1, SRPRA, SRRD, SRRM2, SRRM3, SRSF11, SRSF2, SRSF3, SRSF5, SRSF6, SRXN1,
SS18, SS18L1, SS18L2, SSBP2, SSNA1, SSRP1, SSUH2, SSX2IP, ST13P4, ST20, ST20-AS1, ST20-MTHFS, ST7, ST7-AS1, ST7-OT4, ST7L, STAB1, STAG1, STAG3L1, STAG3L2, STAG3L3, STAG3L4, STARD3NL, STARD7, STAT1,
STAT2, STAT3, STAT5B, STAT6, STC2, STEAP1, STEAP1B, STEEP1, STK11IP, STK16, STK17A, STK25, STK35, STK4, STK40, STKLD1, STMN3, STN1, STOML1, STRADB, STRAP, STRIP1, STRN, STRN3, STT3B,
STX10, STX12, STX16, STX16-NPEPL1, STX18, STX3, STX5, STX6, STXBP3, SUGCT, SUGT1, SULT1A1, SULT1A2, SULT1A3, SULT1A4, SULT2A1, SULT6B1, SUMF2, SUMO2, SUN2, SUN5, SUOX, SUPT20H, SUPT3H, SUPT4H1,
SUPT5H, SUPT6H, SURF4, SURF6, SUZ12, SUZ12P1, SVIL, SYAP1, SYN1, SYNGAP1, SYNGR3, SYNJ2, SYNM, SYNRG, SYP, SYT5, SYT7, SYT8, SYTL1, SYVN1, TAB1, TAB2, TAB3, TACO1, TADA3,
TAF10, TAF13, TAF15, TAF1C, TAF4, TAF5, TAF8, TAF9, TAGLN2, TAOK1, TAOK2, TAOK3, TARDBP, TARS1, TATDN1, TATDN3, TAX1BP1, TAX1BP3, TBC1D13, TBC1D15, TBC1D16, TBC1D17, TBC1D20, TBC1D22A, TBC1D23,
TBC1D25, TBC1D3, TBC1D32, TBC1D3B, TBC1D3C, TBC1D3F, TBC1D3H, TBC1D3P1-DHX40P1, TBC1D3P2, TBC1D9, TBCA, TBCB, TBCC, TBCD, TBL1X, TBP, TBPL1, TBX3, TCAF1, TCAF2, TCAIM, TCAP, TCEA1, TCEANC, TCF25,
TCF3, TCF7L2, TCIM, TCIRG1, TCP1, TCP10L3, TCP11L1, TCP11L2, TCTN1, TDG, TDP1, TDP2, TDRD3, TDRD9, TEAD1, TECPR2, TEDC1, TEFM, TEKT4P2, TEN1, TEN1-CDK3, TEP1, TERF2IP, TET1, TEX22,
TEX261, TF, TFAP4, TFCP2, TFE3, TFF1, TFR2, TFRC, TGFBR2, TGFBRAP1, TGIF2, TGIF2-RAB5IF, TGOLN2, TGS1, THADA, THAP4, THAP5, THAP8, THEM4, THEM6, THNSL1, THOC1, THOC3, THOC5, THOC6,
THRAP3, THSD1P1, THUMPD1, TIAL1, TIGD1, TIGD2, TIGD5, TIMM10B, TIMM13, TIMM17B, TIMM22, TIMM23, TIMM29, TIMM44, TIMM50, TIMMDC1, TIMP1, TIMP3, TINAGL1, TINF2, TIPARP, TIPARP-AS1, TIPRL, TJAP1, TJP2,
TK1, TK2, TKFC, TLE1, TLE3, TLK2, TLN1, TM2D2, TM4SF19, TM4SF19-DYNLT2B, TM4SF5, TM7SF2, TM9SF1, TM9SF2, TM9SF3, TM9SF4, TMA16, TMBIM1, TMBIM4, TMC7, TMCO2, TMCO6, TMED10, TMED5, TMEM101,
TMEM105, TMEM121, TMEM123, TMEM126A, TMEM126B, TMEM128, TMEM134, TMEM135, TMEM140, TMEM141, TMEM144, TMEM14B, TMEM14C, TMEM150A, TMEM169, TMEM170A, TMEM170B, TMEM177, TMEM179B, TMEM184A, TMEM186, TMEM187, TMEM191A, TMEM191B, TMEM191C,
TMEM198, TMEM198B, TMEM205, TMEM208, TMEM212, TMEM216, TMEM219, TMEM222, TMEM223, TMEM230, TMEM237, TMEM242, TMEM245, TMEM259, TMEM260, TMEM37, TMEM39A, TMEM41A, TMEM41B, TMEM43, TMEM50A, TMEM52, TMEM65, TMEM68, TMEM69,
TMEM79, TMEM80, TMEM87B, TMEM9B, TMIGD1, TMSB10, TMTC4, TMX4, TNFAIP1, TNFAIP3, TNFRSF10B, TNFRSF10C, TNFRSF10D, TNFRSF12A, TNFRSF18, TNFRSF19, TNFRSF21, TNKS2, TNPO2, TNPO3, TNRC18, TOB1, TOB2, TOE1, TOMM34,
TOMM40L, TOMM6, TONSL, TOP1, TOP3B, TOR1A, TOR1AIP1, TOR1AIP2, TOR4A, TOX4, TP53, TP53INP1, TP53INP2, TPD52, TPD52L2, TPI1, TPI1P2, TPP1, TPRA1, TPRG1L, TPST1, TPT1, TPTE, TPTE2P1, TPTE2P6,
TPTEP1, TRA2A, TRA2B, TRAF3IP2-AS1, TRAF4, TRAF6, TRAK2, TRAM1, TRAM2, TRAP1, TRAPPC1, TRAPPC10, TRAPPC12, TRAPPC13, TRAPPC14, TRAPPC2B, TRAPPC2L, TRAPPC3, TRAPPC6A, TRAPPC6B, TRAPPC8, TRAPPC9, TRIAP1, TRIB1, TRIB3,
TRIM16, TRIM23, TRIM28, TRIM33, TRIM37, TRIM41, TRIM47, TRIM65, TRIM71, TRIM8, TRIP12, TRIR, TRMO, TRMT10A, TRMT112, TRMT2A, TRMT44, TRMT5, TRMT6, TRNAU1AP, TRNP1, TRNT1, TRPC4AP, TRPV3, TSC22D2,
TSEN15, TSEN34, TSGA10, TSKU, TSNAX, TSNAX-DISC1, TSPAN31, TSPAN4, TSPEAR-AS2, TSPO2, TSPY1, TSPY2, TSPY3, TSPY4, TSPY8, TSPYL1, TSR1, TSR3, TSSK6, TST, TSTD2, TTC16, TTC19, TTC23L, TTC28,
TTC31, TTC32, TTC33, TTC4, TTI2, TTLL11, TTLL12, TTLL4, TTR, TTTY20, TUBA1B, TUBA1C, TUBB2A, TUBB3, TUBB4B, TUBB6, TUBBP5, TUBG1, TUBG2, TUBGCP2, TUBGCP3, TUBGCP6, TUFM, TUG1, TUT1,
TUT7, TVP23B, TVP23C, TVP23C-CDRT4, TWF2, TXN, TXNDC11, TXNDC15, TXNDC17, TXNIP, TXNL4B, TXNRD2, TYK2, TYMP, TYSND1, TYW1, TYW1B, TYW3, TYW5, U2AF1, U2SURP, UBA1, UBA2, UBA52, UBA6,
UBALD1, UBAP2L, UBB, UBC, UBE2A, UBE2B, UBE2D1, UBE2D2, UBE2D4, UBE2F, UBE2F-SCLY, UBE2H, UBE2J1, UBE2L3, UBE2N, UBE2Q1, UBE2Q2P1, UBE2Q2P2, UBE2R2, UBE2S, UBE2W, UBE2Z, UBE4A, UBFD1, UBL5,
UBN1, UBP1, UBQLN1, UBR7, UBXN1, UBXN4, UBXN6, UCHL3, UCHL5, UCKL1, UCN2, UFC1, UFL1, UFSP2, UGCG, UGDH, UGP2, UGT2A3, UGT2B11, UGT2B28, UGT2B7, UIMC1, ULK1, ULK4, ULK4P1,
ULK4P2, ULK4P3, UMPS, UNC13D, UNC50, UNC5CL, UNC93B1, UNK, UPF3A, UPP1, UQCC4, UQCC6, UQCRC2, UQCRH, UQCRQ, URGCP, URGCP-MRPS24, URM1, UROD, UROS, USE1, USP1, USP10, USP15, USP18,
USP19, USP20, USP22, USP3, USP32, USP33, USP34, USP36, USP37, USP40, USP42, USP47, USP8, USP9X, USPL1, UTP18, UTP23, UTP4, UTS2B, UVRAG, UVSSA, VAMP1, VAMP5, VANGL2, VASN,
VASP, VAT1, VAV2, VAX2, VCF1, VCP, VCPKMT, VDAC2, VEGFA, VEZF1, VGF, VIL1, VKORC1, VKORC1L1, VMA12, VMAC, VMO1, VNN1, VNN3P, VPS11, VPS13B, VPS13C, VPS13D, VPS16, VPS28,
VPS33A, VPS35L, VPS37A, VPS37D, VPS4A, VPS4B, VPS53, VPS72, VPS9D1, VRK1, VRK2, VSNL1, VTN, VTRNA1-1, VTRNA1-2, VTRNA1-3, VWA5A, VWCE, WAPL, WASF1, WASF2, WASH2P, WASH3P, WASH5P, WASH7P,
WASHC1, WASHC2A, WASHC2C, WASHC4, WASHC5, WASL, WBP1, WBP4, WDFY1, WDPCP, WDR1, WDR11, WDR12, WDR18, WDR19, WDR24, WDR27, WDR35, WDR37, WDR43, WDR45B, WDR53, WDR59, WDR62, WDR70,
WDR74, WDR81, WDR82, WDR83OS, WEE1, WFIKKN1, WHAMMP2, WHAMMP3, WIPI1, WNK1, WNK4, WNT9A, WRAP53, WRNIP1, WSB1, WTAP, WWC2, WWC2-AS2, WWOX, WWP1, WWP2, XBP1, XPA, XPC, XPOT,
XRCC2, XRN1, XRN2, XTBD1, YAP1, YARS1, YBX1, YIPF2, YIPF3, YJU2, YME1L1, YPEL3, YPEL4, YPEL5, YTHDC1, YTHDC2, YTHDF1, YTHDF2, YWHAB, YWHAG, YWHAH, YWHAH-AS1, YWHAQ, YWHAZ, YY1AP1,
ZBED11, ZBED4, ZBED6, ZBED8L, ZBTB1, ZBTB10, ZBTB14, ZBTB2, ZBTB21, ZBTB25, ZBTB26, ZBTB35, ZBTB37, ZBTB4, ZBTB40, ZBTB43, ZBTB45, ZBTB7B, ZC2HC1C, ZC3H10, ZC3H11A, ZC3H12D, ZC3H15, ZC3H18, ZC3H4,
ZC3H6, ZC3H7A, ZCCHC14, ZCCHC2, ZCCHC3, ZCCHC4, ZCWPW1, ZDHHC2, ZDHHC4, ZDHHC7, ZER1, ZFAND1, ZFAND2A, ZFAND2B, ZFAND3, ZFAND5, ZFAS1, ZFHX2, ZFP1, ZFP30, ZFP36, ZFP36L1, ZFP36L2, ZFP91, ZFP91-CNTF,
ZFTA, ZFYVE26, ZGPAT, ZHX2, ZIM2, ZKSCAN1, ZKSCAN2, ZKSCAN5, ZKSCAN8, ZMIZ1, ZMPSTE24, ZMYM5, ZMYND11, ZMYND8, ZNF124, ZNF142, ZNF143, ZNF148, ZNF165, ZNF174, ZNF180, ZNF182, ZNF184, ZNF189, ZNF217,
ZNF219, ZNF222, ZNF227, ZNF23, ZNF233, ZNF235, ZNF236, ZNF24, ZNF251, ZNF253, ZNF263, ZNF271P, ZNF276, ZNF277, ZNF28, ZNF282, ZNF286A, ZNF286B, ZNF3, ZNF300, ZNF318, ZNF321P, ZNF322, ZNF324, ZNF335,
ZNF337, ZNF34, ZNF341, ZNF343, ZNF354A, ZNF354B, ZNF362, ZNF367, ZNF395, ZNF397, ZNF398, ZNF408, ZNF410, ZNF425, ZNF426, ZNF428, ZNF438, ZNF44, ZNF441, ZNF443, ZNF444, ZNF451, ZNF460, ZNF468, ZNF497,
ZNF500, ZNF501, ZNF511, ZNF512, ZNF512B, ZNF517, ZNF518A, ZNF527, ZNF543, ZNF547, ZNF549, ZNF554, ZNF561, ZNF562, ZNF563, ZNF564, ZNF572, ZNF579, ZNF581, ZNF587, ZNF589, ZNF593, ZNF596, ZNF611, ZNF620,
ZNF621, ZNF623, ZNF629, ZNF646, ZNF658, ZNF664, ZNF664-RFLNA, ZNF668, ZNF669, ZNF670, ZNF670-ZNF695, ZNF678, ZNF683, ZNF687, ZNF696, ZNF7, ZNF704, ZNF706, ZNF707, ZNF710, ZNF717, ZNF740, ZNF76, ZNF761, ZNF764,
ZNF765, ZNF77, ZNF773, ZNF780A, ZNF782, ZNF792, ZNF799, ZNF808, ZNF813, ZNF823, ZNF837, ZNF839, ZNF84, ZNF841, ZNF843, ZNF845, ZNF846, ZNF850, ZNF91, ZNFX1, ZNG1A, ZNG1B, ZNG1C, ZNG1E, ZNG1F,
ZNHIT1, ZNHIT2, ZNRD2, ZNRF1, ZNRF2, ZNRF2P1, ZNRF2P2, ZRANB2, ZRANB3, ZSCAN30, ZSCAN31, ZSCAN32, ZSWIM3, ZSWIM7, ZYX, ZZEF1

Gene set: JUND_HepG2_hg19_2
